ELP6 (Elongator subunit ELP6)
Saccharomyces cerevisiae, TFLink, small- and large-scale evidence

Targets (253):
RRP6, AEP1, SDL1, SDH1, SEG2, SDH3, GRX4, ECM15, SPO21, OAC1, NDE1, MDV1, MDM31, QCR2, AGP1, YAP1, KGD2, OYE2, SGE1, DLT1, AAT1, PLP1, HIS7, PEX32, ATP7,
RPM2, ATP15, CYC1, ISD11, ORM2, DIT2, UPS2, QCR10, PDR17, VTC1, GUT2, CSL4, ATP3, COX13, TSR1, SCS22, OSH7, FRE6, ATG9, ESF2, ITC1, PAC1, ROG3, MATALPHA2, YNG1,
STB6, RIF1, ARP6, CUP1-2, NUP42, SRY1, PIN4, ATP2, ALY2, SIT1, LAA1, ALG7, CDC21, GCN1, TEN1, FAR10, PCL1, SWI1, PUS4, ISA1, CYT1, TIM50, DIE2, MNN9, VPS3,
ABZ2, HSP12, PHO5, PHM6, HGH1, TSA2, COG5, ATP1, FET3, EGD2, IDP3, ICT1, CPR2, RPL36A, GDH1, TMT1, ALD4, REH1, RRN7, CTF19, COX12, SLP1, WHI2, DOG1, YBP1,
SDH2, AIM25, RPA34, POP7, MSC3, SWM2, CIT1, RIX7, LHS1, BFR2, UBC11, YRF1-5, SPS2, PUT3, KTR6, TRE2, RAD23, EAF6, SKI6, FOL2, ATP14, TYW1, HEM3, ADH7, GDH3,
NBA1, KGD1, MTH1, ERG9, RAD28, MIR1, GMC1, SOD2, AGE1, DHR2, ATP17, SPL2, IRC24, COX8, RBG1, DSD1, YEF1, ASN1, IST3, ATP20, DML1, COX4, CHS2, JEN1, SOL4,
RAD51, ARH1, CFD1, DEF1, FRQ1, QCR9, KAR5, CBP3, QCR7, NET1, YRF1-6, PAN2, SFH5, UBC6, FEN2, SER1, SRP101, VTC3, COX23, ATG12, UGA3, COX5A, VAM10, NUP82, GVP36,
BNA2, RAD53, GPX2, MDL2, YRF1-1, CUP1-1, MIX14, INN1, GLT1, CCC1, MET14, DLD1, PUP3, CKB2, VPS33, ASN2, YHB1, COR1, OLA1, WSC3, NFU1, LEU2, PCL10, ERV29, IDS2,
ERG8, COX6, MBB1, SCC2, ROY1, HEM1, ADE16, UBP8, VPS74, REC114, BAT2, FRE2, COX9, PHO12, HSP104, ECM32, SOK2, MNN10, YIP3, PTP1, UFO1, GTR2, GRX7, RKM1, PES4,
BNA3, MRX10, PRP3, ARG4, RPC82, ATP5, ERG26, ALD3, SOR1, IME4, TPO1, SWI5, SMF2, KXD1, SED5, YCK1, UBI4, GLN3, EFB1, RIP1, CYB2, ALT1, INH1, NDI1, IDP1,
COX7, CDC31, PET9
